# RVE8 (AT3G09600) (part 1 of 3)

Organism: Arabidopsis thaliana
Source: AGRIS AtRegNet

DAP-seq targets, PMID 27203113 (8257):
2-Cys Prx B, 3BETAHSD/D1, 3xHMG-box2, 4CL8, A/N-InvC, A/N-InvD, A/N-InvF, AAC1, AAE15, AAE3, AAO3, AAP3, AAP5, AAP6, AAP7, AAP8, AAR3, AATP1, ABA3, ABCA1, ABCA10, ABCA3, ABCA5, ABCA8, ABCB1,
ABCB11, ABCB16, ABCB19, ABCB2, ABCB25, ABCB27, ABCB28, ABCB6, ABCB7, ABCC1, ABCC14, ABCC15, ABCC2, ABCC6, ABCD1, ABCF3, ABCG10, ABCG11, ABCG13, ABCG15, ABCG2, ABCG21, ABCG24, ABCG3, ABCG31,
ABCG33, ABCG38, ABCG42, ABCI13, ABCI14, ABCI16, ABCI18, ABCI20, ABCI8, ABF1, ABF2, ABF3, ABF4, ABI2, ABI3, ABI5, ABO5, ABS2, ACA10, ACA11, ACA2, ACA4, ACA6, ACA8, ACA9,
ACBP5, ACC1, ACC2, ACD32.1, ACD6, ACHT2, ACHT5, ACI1, ACOS5, ACP3, ACR1, ACR10, ACR3, ACR4, ACR5, ACR7, ACR8, ACR9, ACS, ACS8, ACT3, ACT4, ACX1, ADA2B, ADAP,
ADC1, ADC2, ADF2, ADF3, ADF9, ADH1, ADK1, ADL6, ADNT1, ADR1-L3, ADS1, ADS2, ADSS, ADT4, AFB5, AFH1, AFH14, AFO, AFP3, AG, AGAL1, AGC2-1, AGD1, AGD2, AGK2,
AGL102, AGL12, AGL13, AGL14, AGL15, AGL17, AGL18, AGL19, AGL20, AGL21, AGL26, AGL28, AGL31, AGL36, AGL41, AGL42, AGL43, AGL53, AGL55, AGL6, AGL61, AGL62, AGL66, AGL71, AGL72,
AGL79, AGL80, AGL91, AGL93, AGL94, AGL96, AGO1, AGO10, AGO9, AGP10, AGP14, AGP2, AGP20, AGP22, AGP24, AGP31, AGP4, AGP9, AGT2, AGT3, AHL20, AHP2, AHP4, AIB, AIF1,
AIL5, AIL6, AILP1, AIRP2, AK-HSDH II, AL4, AL6, ALA1, ALA3, ALAAT2, ALD1, ALDH10A9, ALDH12A1, ALDH22A1, ALDH2B4, ALDH2C4, ALDH3H1, ALDH5F1, ALDH6B2, ALF4, ALF5, ALG10, ALL1, ALMT9, ALN,
ALP, ALPHA DOX2, ALPHA-SNAP2, ALY1, ALY3, AMSH1, AMSH3, AMT2, AMY3, AN3, ANAC026, ANAC087, ANT, ANTR2, AO1, AO4, AOC3, AOC4, AOP1, AOS, AP1, AP19, AP3, APC10, APC2,
APG12B, APK, APK2A, APL, APL3, APL4, APP1, APR1, APRL4, APRL6, APRR2, APRR6, APS1, APS2, APS4, APT2, APT3, APT4, ARA-2, ARA1, ARA6, ARABIDILLO-1, ARAC5, ARC5, ARD1,
ARF11, ARF13, ARF16, ARF17, ARF2, ARF20, ARF9, ARFB1A, ARGAH1, ARI11, ARI15, ARI3, ARI5, ARI7, ARI8, ARL, ARL2, ARLA1D, ARO3, ARP2, ARP9, ARPN, ARR11, ARR4, ARR7,
ARR9, ArRABA1h, ARV1, ARV2, AS1, AS2, ASA1, ASA2, ASE1, ASG1, ASG8, ASHH3, ASL15, ASL5, ASL9, ASML2, AST56, AST91, ASY1, ASY2, AT-HF, AT-HSFB2B, AT1G01310, AT1G01390, AT1G01471,
AT1G01490, AT1G01640, AT1G01920, AT1G01980, AT1G02080, AT1G02300, AT1G02370, AT1G02420, AT1G02540, AT1G02600, AT1G02610, AT1G02660, AT1G02670, AT1G02740, AT1G02760, AT1G02952, AT1G03220, AT1G03230, AT1G03280, AT1G03370, AT1G03440, AT1G03580, AT1G03610, AT1G03620, AT1G03640,
AT1G03710, AT1G03720, AT1G03730, AT1G04140, AT1G04150, AT1G04300, AT1G04320, AT1G04330, AT1G04360, AT1G04380, AT1G04480, AT1G04570, AT1G04650, AT1G04660, AT1G04670, AT1G04770, AT1G04880, AT1G05040, AT1G05250, AT1G05270, AT1G05290, AT1G05291, AT1G05330, AT1G05370, AT1G05550,
AT1G05575, AT1G05577, AT1G05805, AT1G05960, AT1G05980, AT1G06090, AT1G06100, AT1G06149, AT1G06360, AT1G06590, AT1G06700, AT1G06710, AT1G06880, AT1G06890, AT1G06980, AT1G06990, AT1G07040, AT1G07050, AT1G07135, AT1G07280, AT1G07470, AT1G07560, AT1G07690, AT1G07700, AT1G07870,
AT1G07940, AT1G07970, AT1G08032, AT1G08035, AT1G08120, AT1G08125, AT1G08315, AT1G08440, AT1G08580, AT1G08760, AT1G08800, AT1G08910, AT1G08985, AT1G09010, AT1G09176, AT1G09200, AT1G09360, AT1G09460, AT1G09680, AT1G09800, AT1G09920, AT1G09980, AT1G10020, AT1G10040, AT1G10090,
AT1G10140, AT1G10280, AT1G10350, AT1G10410, AT1G10530, AT1G10610, AT1G10650, AT1G10660, AT1G10705, AT1G10717, AT1G10747, AT1G10780, AT1G10800, AT1G10820, AT1G10865, AT1G11090, AT1G11145, AT1G11150, AT1G11160, AT1G11170, AT1G11175, AT1G11185, AT1G11210, AT1G11220, AT1G11230,
AT1G11265, AT1G11320, AT1G11362, AT1G11572, AT1G11608, AT1G11620, AT1G11640, AT1G11660, AT1G11670, AT1G11690, AT1G11925, AT1G11950, AT1G11990, AT1G12030, AT1G12080, AT1G12100, AT1G12120, AT1G12190, AT1G12230, AT1G12423, AT1G12600, AT1G12630, AT1G12660, AT1G12663, AT1G12670,
AT1G12938, AT1G13190, AT1G13200, AT1G13310, AT1G13340, AT1G13360, AT1G13390, AT1G13605, AT1G13609, AT1G13670, AT1G13680, AT1G13720, AT1G13820, AT1G13930, AT1G13940, AT1G14020, AT1G14160, AT1G14250, AT1G14260, AT1G14340, AT1G14345, AT1G14390, AT1G14470, AT1G14580, AT1G14600,
AT1G14686, AT1G14688, AT1G14890, AT1G14940, AT1G15015, AT1G15060, AT1G15125, AT1G15130, AT1G15560, AT1G15590, AT1G15740, AT1G15757, AT1G15890, AT1G15920, AT1G16000, AT1G16260, AT1G16350, AT1G16500, AT1G16650, AT1G16740, AT1G16750, AT1G16840, AT1G16940, AT1G16950, AT1G16960,
AT1G17150, AT1G17340, AT1G17360, AT1G17400, AT1G17410, AT1G17430, AT1G17495, AT1G17545, AT1G17665, AT1G17930, AT1G17940, AT1G17970, AT1G18360, AT1G18490, AT1G18720, AT1G18735, AT1G18810, AT1G18850, AT1G18900, AT1G19040, AT1G19060, AT1G19170, AT1G19210, AT1G19230, AT1G19320,
AT1G19370, AT1G19390, AT1G19400, AT1G19430, AT1G19530, AT1G19540, AT1G19620, AT1G19690, AT1G19740, AT1G19830, AT1G19840, AT1G19900, AT1G19960, AT1G19990, AT1G20030, AT1G20070, AT1G20100, AT1G20120, AT1G20132, AT1G20240, AT1G20270, AT1G20300, AT1G20490, AT1G20550, AT1G20640,
AT1G20760, AT1G20770, AT1G20790, AT1G20795, AT1G20820, AT1G20890, AT1G21000, AT1G21060, AT1G21080, AT1G21090, AT1G21140, AT1G21150, AT1G21323, AT1G21420, AT1G21440, AT1G21475, AT1G21490, AT1G21500, AT1G21520, AT1G21525, AT1G21528, AT1G21580, AT1G21651, AT1G21660, AT1G21670,
AT1G21680, AT1G21695, AT1G21730, AT1G21738, AT1G21810, AT1G21830, AT1G21835, AT1G21920, AT1G21990, AT1G22030, AT1G22060, AT1G22110, AT1G22120, AT1G22140, AT1G22230, AT1G22250, AT1G22350, AT1G22430, AT1G22440, AT1G22490, AT1G22570, AT1G22610, AT1G22630, AT1G22670, AT1G22700,
AT1G22720, AT1G22750, AT1G22767, AT1G22930, AT1G23030, AT1G23037, AT1G23074, AT1G23140, AT1G23205, AT1G23410, AT1G23460, AT1G23510, AT1G23530, AT1G23570, AT1G23700, AT1G23710, AT1G23724, AT1G23750, AT1G23880, AT1G23950, AT1G24000, AT1G24040, AT1G24110, AT1G24160, AT1G24210,
AT1G24220, AT1G24250, AT1G24310, AT1G24440, AT1G24580, AT1G24600, AT1G24650, AT1G25240, AT1G25300, AT1G25370, AT1G25422, AT1G25472, AT1G25480, AT1G25550, AT1G26090, AT1G26130, AT1G26190, AT1G26218, AT1G26240, AT1G26300, AT1G26350, AT1G26410, AT1G26450, AT1G26580, AT1G26590,
AT1G26610, AT1G26620, AT1G26665, AT1G26720, AT1G26730, AT1G26762, AT1G26797, AT1G26911, AT1G26916, AT1G26920, AT1G26921, AT1G26930, AT1G27020, AT1G27090, AT1G27170, AT1G27213, AT1G27220, AT1G27240, AT1G27270, AT1G27290, AT1G27420, AT1G27530, AT1G27540, AT1G27570, AT1G27580,
AT1G27595, AT1G27640, AT1G27660, AT1G27670, AT1G27750, AT1G27820, AT1G27890, AT1G27900, AT1G28100, AT1G28120, AT1G28140, AT1G28190, AT1G28240, AT1G28250, AT1G28304, AT1G28305, AT1G28306, AT1G28307, AT1G28447, AT1G28510, AT1G28630, AT1G28720, AT1G28930, AT1G28990, AT1G29000,
AT1G29010, AT1G29020, AT1G29090, AT1G29110, AT1G29179, AT1G29180, AT1G29195, AT1G29270, AT1G29360, AT1G29580, AT1G29660, AT1G29670, AT1G29700, AT1G29720, AT1G29770, AT1G29785, AT1G29810, AT1G30016, AT1G30020, AT1G30030, AT1G30050, AT1G30080, AT1G30090, AT1G30190, AT1G30200,
AT1G30240, AT1G30250, AT1G30280, AT1G30282, AT1G30320, AT1G30340, AT1G30350, AT1G30440, AT1G30470, AT1G30473, AT1G30590, AT1G30740, AT1G30757, AT1G30800, AT1G30820, AT1G30830, AT1G30945, AT1G31030, AT1G31040, AT1G31072, AT1G31090, AT1G31250, AT1G31274, AT1G31319, AT1G31335,
AT1G31355, AT1G31440, AT1G31530, AT1G31550, AT1G31670, AT1G31710, AT1G31772, AT1G31790, AT1G31850, AT1G31870, AT1G31900, AT1G31910, AT1G31940, AT1G31990, AT1G32030, AT1G32049, AT1G32090, AT1G32110, AT1G32172, AT1G32250, AT1G32360, AT1G32410, AT1G32420, AT1G32430, AT1G32520,
AT1G32530, AT1G32570, AT1G32585, AT1G32710, AT1G32720, AT1G32730, AT1G32740, AT1G32780, AT1G32860, AT1G32880, AT1G32950, AT1G33030, AT1G33055, AT1G33090, AT1G33120, AT1G33170, AT1G33190, AT1G33200, AT1G33300, AT1G33320, AT1G33440, AT1G33600, AT1G33607, AT1G33740, AT1G33760,
AT1G33770, AT1G33780, AT1G33785, AT1G33810, AT1G33813, AT1G33870, AT1G33940, AT1G33950, AT1G33970, AT1G34044, AT1G34100, AT1G34110, AT1G34220, AT1G34250, AT1G34281, AT1G34300, AT1G34320, AT1G34360, AT1G34500, AT1G34545, AT1G34640, AT1G34750, AT1G35050, AT1G35150, AT1G35183,
AT1G35190, AT1G35220, AT1G35242, AT1G35330, AT1G35340, AT1G35365, AT1G35461, AT1G35510, AT1G35535, AT1G35545, AT1G35560, AT1G35610, AT1G35614, AT1G35617, AT1G35630, AT1G35640, AT1G35700, AT1G35760, AT1G35770, AT1G35780, AT1G35830, AT1G35840, AT1G35900, AT1G35920, AT1G35940,
AT1G35980, AT1G35990, AT1G36010, AT1G36060, AT1G36070, AT1G36105, AT1G36130, AT1G36140, AT1G36150, AT1G36185, AT1G36200, AT1G36220, AT1G36250, AT1G36260, AT1G36272, AT1G36280, AT1G36290, AT1G36305, AT1G36310, AT1G36320, AT1G36350, AT1G36360, AT1G36395, AT1G36450, AT1G36480,
AT1G36485, AT1G36490, AT1G36495, AT1G36500, AT1G36510, AT1G36520, AT1G36570, AT1G36620, AT1G36730, AT1G36732, AT1G36740, AT1G36915, AT1G36925, AT1G36927, AT1G36936, AT1G37000, AT1G37038, AT1G37045, AT1G37120, AT1G38065, AT1G38149, AT1G40099, AT1G40104, AT1G40470, AT1G41850,
AT1G41855, AT1G42210, AT1G42220, AT1G42350, AT1G42393, AT1G42430, AT1G42450, AT1G42460, AT1G42470, AT1G42480, AT1G42490, AT1G42525, AT1G42650, AT1G42698, AT1G42699, AT1G42700, AT1G42960, AT1G42980, AT1G43005, AT1G43020, AT1G43030, AT1G43040, AT1G43140, AT1G43150, AT1G43245,
AT1G43387, AT1G43570, AT1G43575, AT1G43610, AT1G43624, AT1G43660, AT1G43675, AT1G43770, AT1G43777, AT1G43781, AT1G43810, AT1G43835, AT1G43845, AT1G43883, AT1G43940, AT1G43997, AT1G44020, AT1G44030, AT1G44045, AT1G44050, AT1G44080, AT1G44094, AT1G44180, AT1G44191, AT1G44224,
AT1G44760, AT1G44830, AT1G44835, AT1G44890, AT1G45015, AT1G45140, AT1G45163, AT1G45165, AT1G45242, AT1G46048, AT1G46192, AT1G46336, AT1G46554, AT1G47300, AT1G47330, AT1G47340, AT1G47350, AT1G47380, AT1G47400, AT1G47410, AT1G47470, AT1G47495, AT1G47520, AT1G47530, AT1G47540,
AT1G47570, AT1G47578, AT1G47606, AT1G47610, AT1G47680, AT1G47730, AT1G47765, AT1G47786, AT1G47810, AT1G47813, AT1G47860, AT1G47880, AT1G47900, AT1G47930, AT1G47940, AT1G48070, AT1G48080, AT1G48090, AT1G48100, AT1G48145, AT1G48170, AT1G48325, AT1G48330, AT1G48490, AT1G48550,
AT1G48598, AT1G48640, AT1G48650, AT1G48660, AT1G48745, AT1G48750, AT1G48800, AT1G48810, AT1G48820, AT1G48950, AT1G48980, AT1G48990, AT1G49000, AT1G49032, AT1G49050, AT1G49180, AT1G49200, AT1G49210, AT1G49220, AT1G49230, AT1G49250, AT1G49330, AT1G49360, AT1G49440, AT1G49460,
AT1G49490, AT1G49560, AT1G49570, AT1G49580, AT1G49700, AT1G49730, AT1G49740, AT1G49790, AT1G49840, AT1G49850, AT1G49900, AT1G49980, AT1G50020, AT1G50050, AT1G50140, AT1G50330, AT1G50340, AT1G50410, AT1G50570, AT1G50590, AT1G50650, AT1G50660, AT1G50720, AT1G50730, AT1G50732,
AT1G50780, AT1G50790, AT1G50870, AT1G50880, AT1G50890, AT1G50910, AT1G50954, AT1G50970, AT1G51020, AT1G51040, AT1G51090, AT1G51160, AT1G51175, AT1G51200, AT1G51290, AT1G51300, AT1G51355, AT1G51370, AT1G51610, AT1G51802, AT1G51805, AT1G51900, AT1G51910, AT1G51930, AT1G51980,
AT1G51990, AT1G52070, AT1G52120, AT1G52130, AT1G52140, AT1G52155, AT1G52190, AT1G52191, AT1G52200, AT1G52310, AT1G52330, AT1G52342, AT1G52343, AT1G52350, AT1G52370, AT1G52415, AT1G52460, AT1G52490, AT1G52565, AT1G52600, AT1G52610, AT1G52618, AT1G52695, AT1G52696, AT1G52700,
AT1G52710, AT1G52750, AT1G52770, AT1G52780, AT1G52840, AT1G52860, AT1G52950, AT1G53010, AT1G53039, AT1G53050, AT1G53060, AT1G53070, AT1G53100, AT1G53163, AT1G53190, AT1G53233, AT1G53282, AT1G53420, AT1G53430, AT1G53440, AT1G53450, AT1G53460, AT1G54010, AT1G54050, AT1G54095,
AT1G54217, AT1G54355, AT1G54410, AT1G54430, AT1G54440, AT1G54445, AT1G54575, AT1G54640, AT1G54700, AT1G54740, AT1G54775, AT1G54790, AT1G54820, AT1G54840, AT1G54850, AT1G54905, AT1G54955, AT1G55000, AT1G55030, AT1G55045, AT1G55100, AT1G55207, AT1G55260, AT1G55340, AT1G55400,
AT1G55430, AT1G55450, AT1G55550, AT1G55604, AT1G55615, AT1G55625, AT1G55760, AT1G55770, AT1G55950, AT1G56020, AT1G56030, AT1G56145, AT1G56210, AT1G56270, AT1G56300, AT1G56385, AT1G56390, AT1G56400, AT1G56418, AT1G56480, AT1G56490, AT1G56500, AT1G56530, AT1G56610, AT1G56612,
AT1G56640, AT1G56680, AT1G57530, AT1G57590, AT1G57670, AT1G57710, AT1G57730, AT1G57760, AT1G57777, AT1G57780, AT1G57790, AT1G57850, AT1G57906, AT1G57980, AT1G58007, AT1G58010, AT1G58025, AT1G58050, AT1G58055, AT1G58060, AT1G58110, AT1G58120, AT1G58122, AT1G58150, AT1G58220,
AT1G58230, AT1G58235, AT1G58320, AT1G58390, AT1G58410, AT1G58420, AT1G58460, AT1G58590, AT1G58602, AT1G59535, AT1G59630, AT1G59660, AT1G59740, AT1G59770, AT1G59790, AT1G59800, AT1G59833, AT1G59835, AT1G59970, AT1G60000, AT1G60010, AT1G60060, AT1G60070, AT1G60120, AT1G60150,
AT1G60160, AT1G60240, AT1G60320, AT1G60410, AT1G60520, AT1G60580, AT1G60590, AT1G60680, AT1G60690, AT1G60730, AT1G60783, AT1G60890, AT1G60900, AT1G61030, AT1G61060, AT1G61065, AT1G61095, AT1G61097, AT1G61105, AT1G61160, AT1G61190, AT1G61240, AT1G61260, AT1G61350, AT1G61490,
AT1G61575, AT1G61600, AT1G61660, AT1G61667, AT1G61670, AT1G61688, AT1G61710, AT1G61740, AT1G61750, AT1G61795, AT1G61830, AT1G61850, AT1G61900, AT1G61920, AT1G62010, AT1G62070, AT1G62240, AT1G62270, AT1G62301, AT1G62310, AT1G62410, AT1G62510, AT1G62610, AT1G62695, AT1G62770,
AT1G62790, AT1G62835, AT1G62863, AT1G62880, AT1G62950, AT1G63010, AT1G63100, AT1G63105, AT1G63200, AT1G63230, AT1G63240, AT1G63410, AT1G63420, AT1G63480, AT1G63560, AT1G63660, AT1G63720, AT1G63740, AT1G63810, AT1G63850, AT1G63880, AT1G63920, AT1G63950, AT1G64100, AT1G64180,
AT1G64300, AT1G64330, AT1G64370, AT1G64380, AT1G64385, AT1G64420, AT1G64430, AT1G64470, AT1G64572, AT1G64618, AT1G64625, AT1G64680, AT1G64710, AT1G64870, AT1G64890, AT1G65032, AT1G65070, AT1G65090, AT1G65110, AT1G65140, AT1G65150, AT1G65180, AT1G65200, AT1G65270, AT1G65352,
AT1G65385, AT1G65481, AT1G65483, AT1G65490, AT1G65875, AT1G65907, AT1G65940, AT1G65950, AT1G65985, AT1G66060, AT1G66090, AT1G66100, AT1G66180, AT1G66210, AT1G66235, AT1G66250, AT1G66300, AT1G66310, AT1G66320, AT1G66430, AT1G66460, AT1G66475, AT1G66620, AT1G66630, AT1G66710,
AT1G66760, AT1G66800, AT1G66820, AT1G66830, AT1G66855, AT1G66870, AT1G67025, AT1G67050, AT1G67105, AT1G67120, AT1G67150, AT1G67190, AT1G67270, AT1G67328, AT1G67330, AT1G67340, AT1G67455, AT1G67460, AT1G67480, AT1G67510, AT1G67520, AT1G67623, AT1G67640, AT1G67660, AT1G67700,
AT1G67750, AT1G67820, AT1G67850, AT1G67855, AT1G67900, AT1G67910, AT1G67950, AT1G68040, AT1G68140, AT1G68185, AT1G68240, AT1G68250, AT1G68260, AT1G68330, AT1G68390, AT1G68400, AT1G68430, AT1G68470, AT1G68490, AT1G68500, AT1G68552, AT1G68568, AT1G68570, AT1G68580, AT1G68680,
AT1G68700, AT1G68730, AT1G68735, AT1G68810, AT1G68820, AT1G68905, AT1G68920, AT1G68935, AT1G69070, AT1G69080, AT1G69090, AT1G69130, AT1G69140, AT1G69160, AT1G69190, AT1G69250, AT1G69280, AT1G69360, AT1G69430, AT1G69526, AT1G69572, AT1G69580, AT1G69587, AT1G69610, AT1G69650,
AT1G69760, AT1G69818, AT1G69825, AT1G69828, AT1G69860, AT1G69890, AT1G69910, AT1G70020, AT1G70040, AT1G70120, AT1G70130, AT1G70150, AT1G70180, AT1G70200, AT1G70250, AT1G70380, AT1G70390, AT1G70420, AT1G70505, AT1G70518, AT1G70600, AT1G70640, AT1G70680, AT1G70780, AT1G70782,
AT1G70790, AT1G70810, AT1G70820, AT1G70885, AT1G70944, AT1G70990, AT1G71000, AT1G71060, AT1G71140, AT1G71250, AT1G71280, AT1G71370, AT1G71450, AT1G71470, AT1G71695, AT1G71700, AT1G71810, AT1G71870, AT1G71910, AT1G71980, AT1G72080, AT1G72090, AT1G72110, AT1G72130, AT1G72190,
AT1G72210, AT1G72220, AT1G72240, AT1G72270, AT1G72390, AT1G72410, AT1G72530, AT1G72550, AT1G72690, AT1G72730, AT1G72852, AT1G73130, AT1G73210, AT1G73325, AT1G73390, AT1G73480, AT1G73510, AT1G73570, AT1G73600, AT1G73602, AT1G73630, AT1G73760, AT1G73810, AT1G73920, AT1G73940,
AT1G73950, AT1G74360, AT1G74470, AT1G74490, AT1G74680, AT1G74750, AT1G74830, AT1G74940, AT1G75060, AT1G75090, AT1G75140, AT1G75160, AT1G75190, AT1G75210, AT1G75230, AT1G75260, AT1G75370, AT1G75388, AT1G75394, AT1G75460, AT1G75510, AT1G75530, AT1G75580, AT1G75600, AT1G75640,
AT1G75670, AT1G75710, AT1G75740, AT1G75760, AT1G75770, AT1G75800, AT1G75810, AT1G75900, AT1G75920, AT1G75960, AT1G75970, AT1G76140, AT1G76210, AT1G76270, AT1G76280, AT1G76330, AT1G76350, AT1G76360, AT1G76400, AT1G76405, AT1G76510, AT1G76520, AT1G76580, AT1G76590, AT1G76600,
AT1G76610, AT1G76620, AT1G76640, AT1G76720, AT1G76870, AT1G76878, AT1G76880, AT1G76954, AT1G76994, AT1G77040, AT1G77090, AT1G77095, AT1G77145, AT1G77160, AT1G77200, AT1G77220, AT1G77230, AT1G77330, AT1G77405, AT1G77525, AT1G77530, AT1G77540, AT1G77570, AT1G77600, AT1G77640,
AT1G77700, AT1G77746, AT1G77750, AT1G77855, AT1G78010, AT1G78040, AT1G78250, AT1G78260, AT1G78450, AT1G78480, AT1G78500, AT1G78720, AT1G78760, AT1G79010, AT1G79120, AT1G79150, AT1G79190, AT1G79245, AT1G79520, AT1G79720, AT1G80120, AT1G80130, AT1G80220, AT1G80380, AT1G80400,
AT1G80450, AT1G80510, AT1G80690, AT1G80720, AT1G80831, AT1G80850, AT1G80970, AT2G01008, AT2G01010, AT2G01020, AT2G01023, AT2G01060, AT2G01250, AT2G01300, AT2G01310, AT2G01330, AT2G01422, AT2G01440, AT2G01580, AT2G01680, AT2G01755, AT2G01810, AT2G01818, AT2G01820, AT2G01840,
AT2G01870, AT2G01913, AT2G01990, AT2G02060, AT2G02190, AT2G02490, AT2G02520, AT2G02570, AT2G02590, AT2G02640, AT2G02680, AT2G02690, AT2G02700, AT2G02720, AT2G02830, AT2G02835, AT2G02870, AT2G02880, AT2G02960, AT2G03010, AT2G03100, AT2G03130, AT2G03230, AT2G03260, AT2G03330,
AT2G03380, AT2G03430, AT2G03460, AT2G03490, AT2G03560, AT2G03565, AT2G03640, AT2G03740, AT2G03860, AT2G03910, AT2G03913, AT2G03930, AT2G03950, AT2G03955, AT2G03960, AT2G04045, AT2G04046, AT2G04047, AT2G04050, AT2G04060, AT2G04090, AT2G04100, AT2G04115, AT2G04180, AT2G04220,
AT2G04250, AT2G04260, AT2G04290, AT2G04305, AT2G04370, AT2G04460, AT2G04480, AT2G04490, AT2G04500, AT2G04580, AT2G04700, AT2G04720, AT2G04750, AT2G04790, AT2G04800, AT2G04845, AT2G04860, AT2G04865, AT2G04925, AT2G04930, AT2G05020, AT2G05050, AT2G05084, AT2G05087, AT2G05090,
AT2G05200, AT2G05270, AT2G05294, AT2G05330, AT2G05350, AT2G05420, AT2G05435, AT2G05500, AT2G05510, AT2G05540, AT2G05580, AT2G05590, AT2G05600, AT2G05632, AT2G05647, AT2G05680, AT2G05690, AT2G05700, AT2G05753, AT2G05800, AT2G05812, AT2G05820, AT2G05845, AT2G05914, AT2G05915,
AT2G05950, AT2G05995, AT2G06020, AT2G06025, AT2G06060, AT2G06090, AT2G06095, AT2G06230, AT2G06235, AT2G06240, AT2G06296, AT2G06420, AT2G06541, AT2G06555, AT2G06560, AT2G06822, AT2G06830, AT2G06840, AT2G06845, AT2G06875, AT2G06880, AT2G06912, AT2G06960, AT2G06985, AT2G07020,
AT2G07030, AT2G07170, AT2G07180, AT2G07212, AT2G07230, AT2G07240, AT2G07270, AT2G07290, AT2G07300, AT2G07320, AT2G07360, AT2G07480, AT2G07520, AT2G07521, AT2G07530, AT2G07540, AT2G07580, AT2G07600, AT2G07620, AT2G07640, AT2G07687, AT2G07700, AT2G07760, AT2G07811, AT2G07880,
AT2G08986, AT2G09810, AT2G09820, AT2G09830, AT2G09860, AT2G09890, AT2G09960, AT2G10020, AT2G10030, AT2G10226, AT2G10253, AT2G10256, AT2G10405, AT2G10450, AT2G10460, AT2G10520, AT2G10530, AT2G10605, AT2G10810, AT2G10830, AT2G10840, AT2G10900, AT2G10910, AT2G10921, AT2G10980,
AT2G11005, AT2G11165, AT2G11170, AT2G11190, AT2G11235, AT2G11522, AT2G11630, AT2G11640, AT2G11820, AT2G11830, AT2G11850, AT2G11891, AT2G11970, AT2G12160, AT2G12330, AT2G12340, AT2G12385, AT2G12400, AT2G12405, AT2G12407, AT2G12408, AT2G12462, AT2G12475, AT2G12640, AT2G12646,
AT2G12650, AT2G12720, AT2G12760, AT2G12780, AT2G12900, AT2G12905, AT2G12920, AT2G13115, AT2G13116, AT2G13146, AT2G13160, AT2G13180, AT2G13190, AT2G13280, AT2G13300, AT2G13320, AT2G13335, AT2G13363, AT2G13431, AT2G13450, AT2G13470, AT2G13510, AT2G13623, AT2G13710, AT2G13830,
AT2G13840, AT2G14110, AT2G14160, AT2G14290, AT2G14350, AT2G14450, AT2G14510, AT2G14590, AT2G14600, AT2G14630, AT2G14700, AT2G14793, AT2G14796, AT2G14835, AT2G14840, AT2G14843, AT2G14850, AT2G14878, AT2G14900, AT2G14910, AT2G14930, AT2G14950, AT2G14990, AT2G15000, AT2G15010,
AT2G15017, AT2G15140, AT2G15250, AT2G15260, AT2G15270, AT2G15345, AT2G15360, AT2G15440, AT2G15560, AT2G15580, AT2G15610, AT2G15630, AT2G15695, AT2G15710, AT2G15740, AT2G15830, AT2G15850, AT2G15860, AT2G15870, AT2G15880, AT2G15940, AT2G15950, AT2G16000, AT2G16005, AT2G16010,
AT2G16050, AT2G16140, AT2G16190, AT2G16220, AT2G16270, AT2G16365, AT2G16385, AT2G16405, AT2G16420, AT2G16460, AT2G16490, AT2G16505, AT2G16580, AT2G16586, AT2G16592, AT2G16620, AT2G16668, AT2G16670, AT2G16680, AT2G16690, AT2G16730, AT2G16750, AT2G16895, AT2G16960, AT2G16980,
AT2G16990, AT2G17000, AT2G17055, AT2G17064, AT2G17110, AT2G17150, AT2G17305, AT2G17340, AT2G17442, AT2G17460, AT2G17477, AT2G17500, AT2G17525, AT2G17540, AT2G17590, AT2G17680, AT2G17723, AT2G17760, AT2G17785, AT2G17860, AT2G17880, AT2G17920, AT2G17930, AT2G18070, AT2G18180,
AT2G18196, AT2G18220, AT2G18240, AT2G18480, AT2G18490, AT2G18590, AT2G18620, AT2G18690, AT2G18860, AT2G18890, AT2G18938, AT2G18980, AT2G19050, AT2G19060, AT2G19080, AT2G19120, AT2G19130, AT2G19140, AT2G19146, AT2G19180, AT2G19310, AT2G19320, AT2G19360, AT2G19390, AT2G19410,
AT2G19440, AT2G19460, AT2G19530, AT2G19572, AT2G19582, AT2G19730, AT2G19790, AT2G19803, AT2G19806, AT2G19825, AT2G19880, AT2G19940, AT2G19980, AT2G20070, AT2G20270, AT2G20330, AT2G20350, AT2G20360, AT2G20400, AT2G20463, AT2G20605, AT2G20619, AT2G20780, AT2G20835, AT2G20920,
AT2G21010, AT2G21130, AT2G21172, AT2G21195, AT2G21210, AT2G21230, AT2G21235, AT2G21237, AT2G21290, AT2G21310, AT2G21340, AT2G21465, AT2G21520, AT2G21530, AT2G21580, AT2G21640, AT2G21780, AT2G21920, AT2G22030, AT2G22100, AT2G22122, AT2G22145, AT2G22160, AT2G22200, AT2G22210,
AT2G22241, AT2G22320, AT2G22345, AT2G22425, AT2G22426, AT2G22482, AT2G22510, AT2G22620, AT2G22720, AT2G22730, AT2G22750, AT2G22805, AT2G22807, AT2G22905, AT2G22930, AT2G22942, AT2G22955, AT2G23060, AT2G23067, AT2G23093, AT2G23148, AT2G23171, AT2G23321, AT2G23390, AT2G23450,
AT2G23530, AT2G23672, AT2G23690, AT2G23755, AT2G23834, AT2G23860, AT2G23870, AT2G23910, AT2G23945, AT2G23950, AT2G23970, AT2G24030, AT2G24205, AT2G24240, AT2G24250, AT2G24255, AT2G24285, AT2G24330, AT2G24395, AT2G24510, AT2G24530, AT2G24600, AT2G24670, AT2G24696, AT2G24750,
AT2G24760, AT2G24800, AT2G24870, AT2G24880, AT2G24950, AT2G25120, AT2G25185, AT2G25300, AT2G25320, AT2G25450, AT2G25510, AT2G25550, AT2G25697, AT2G25730, AT2G25740, AT2G25760, AT2G25770, AT2G25800, AT2G25920, AT2G25970, AT2G26050, AT2G26100, AT2G26120, AT2G26130, AT2G26270,
AT2G26360, AT2G26511, AT2G26690, AT2G26730, AT2G26790, AT2G26800, AT2G26940, AT2G26970, AT2G27080, AT2G27200, AT2G27229, AT2G27240, AT2G27260, AT2G27385, AT2G27440, AT2G27500, AT2G27660, AT2G27700, AT2G27770, AT2G27775, AT2G27780, AT2G27950, AT2G28010, AT2G28040, AT2G28080,
AT2G28085, AT2G28090, AT2G28130, AT2G28140, AT2G28200, AT2G28220, AT2G28230, AT2G28280, AT2G28310, AT2G28320, AT2G28400, AT2G28490, AT2G28510, AT2G28540, AT2G28570, AT2G28580, AT2G28720, AT2G28780, AT2G28870, AT2G28960, AT2G28970, AT2G29060, AT2G29070, AT2G29220, AT2G29240,
AT2G29670, AT2G29679, AT2G29790, AT2G29800, AT2G29970, AT2G29995, AT2G30000, AT2G30020, AT2G30032, AT2G30060, AT2G30105, AT2G30160, AT2G30190, AT2G30220, AT2G30230, AT2G30300, AT2G30380, AT2G30430, AT2G30460, AT2G30530, AT2G30600, AT2G30660, AT2G30720, AT2G30730, AT2G30740,
AT2G30760, AT2G30820, AT2G30990, AT2G31005, AT2G31040, AT2G31080, AT2G31110, AT2G31130, AT2G31140, AT2G31215, AT2G31240, AT2G31370, AT2G31410, AT2G31540, AT2G31625, AT2G31670, AT2G31930, AT2G31945, AT2G32000, AT2G32020, AT2G32110, AT2G32130, AT2G32210, AT2G32240, AT2G32280,
AT2G32320, AT2G32340, AT2G32490, AT2G32520, AT2G32710, AT2G32730, AT2G32840, AT2G32850, AT2G32970, AT2G33006, AT2G33160, AT2G33205, AT2G33255, AT2G33280, AT2G33300, AT2G33350, AT2G33390, AT2G33400, AT2G33410, AT2G33509, AT2G33520, AT2G33620, AT2G33760, AT2G33793, AT2G33830,
AT2G33850, AT2G33970, AT2G34000, AT2G34010, AT2G34030, AT2G34040, AT2G34123, AT2G34140, AT2G34270, AT2G34300, AT2G34330, AT2G34357, AT2G34360, AT2G34460, AT2G34540, AT2G34700, AT2G34810, AT2G34820, AT2G34835, AT2G34890, AT2G34970, AT2G34990, AT2G35070, AT2G35080, AT2G35120,
AT2G35250, AT2G35345, AT2G35470, AT2G35680, AT2G35742, AT2G36090, AT2G36110, AT2G36180, AT2G36320, AT2G36325, AT2G36350, AT2G36410, AT2G36470, AT2G36632, AT2G36690, AT2G36695, AT2G36700, AT2G36710, AT2G36724, AT2G36730, AT2G36780, AT2G36810, AT2G36950, AT2G36970, AT2G37020,
AT2G37050, AT2G37070, AT2G37140, AT2G37200, AT2G37220, AT2G37230, AT2G37290, AT2G37370, AT2G37440, AT2G37478, AT2G37480, AT2G37540, AT2G37585, AT2G37600, AT2G37610, AT2G37730, AT2G37880, AT2G37890, AT2G37950, AT2G37975, AT2G37990, AT2G38090, AT2G38150, AT2G38180, AT2G38330,
AT2G38350, AT2G38370, AT2G38390, AT2G38465, AT2G38510, AT2G38544, AT2G38905, AT2G38920, AT2G38970, AT2G38990, AT2G38995, AT2G39040, AT2G39500, AT2G39640, AT2G39710, AT2G39782, AT2G39805, AT2G39865, AT2G39920, AT2G39980, AT2G40081, AT2G40130, AT2G40200, AT2G40230, AT2G40240,
AT2G40260, AT2G40290, AT2G40310, AT2G40350, AT2G40360, AT2G40430, AT2G40460, AT2G40480, AT2G40520, AT2G40630, AT2G40650, AT2G40711, AT2G40745, AT2G40765, AT2G40860, AT2G40910, AT2G40980, AT2G41050, AT2G41160, AT2G41200, AT2G41225, AT2G41250, AT2G41270, AT2G41415, AT2G41475,
AT2G41580, AT2G41670, AT2G41705, AT2G41730, AT2G41745, AT2G41770, AT2G41800, AT2G41830, AT2G41930, AT2G41960, AT2G42040, AT2G42190, AT2G42340, AT2G42350, AT2G42365, AT2G42450, AT2G42460, AT2G42470, AT2G42480, AT2G42660, AT2G42700, AT2G42760, AT2G42835, AT2G42900, AT2G42990,
AT2G43120, AT2G43141, AT2G43150, AT2G43200, AT2G43210, AT2G43255, AT2G43260, AT2G43270, AT2G43340, AT2G43371, AT2G43440, AT2G43445, AT2G43535, AT2G43550, AT2G43600, AT2G43620, AT2G43640, AT2G43670, AT2G43850, AT2G43860, AT2G43880, AT2G43890, AT2G44000, AT2G44210, AT2G44240,
AT2G44250, AT2G44290, AT2G44330, AT2G44370, AT2G44430, AT2G44500, AT2G44530, AT2G44660, AT2G44710, AT2G44798, AT2G44820, AT2G44940, AT2G44970, AT2G45020, AT2G45040, AT2G45180, AT2G45220, AT2G45434, AT2G45460, AT2G45530, AT2G45670, AT2G45685, AT2G45730, AT2G45750, AT2G45850,
AT2G46060, AT2G46170, AT2G46192, AT2G46493, AT2G46540, AT2G46550, AT2G46560, AT2G46572, AT2G46580, AT2G46620, AT2G46630, AT2G46662, AT2G47090, AT2G47150, AT2G47200, AT2G47250, AT2G47310, AT2G47390, AT2G47440, AT2G47485, AT2G47540, AT2G47670, AT2G47870, AT2G47880, AT2G47890,
AT3G01085, AT3G01175, AT3G01190, AT3G01202, AT3G01230, AT3G01250, AT3G01260, AT3G01310, AT3G01322, AT3G01360, AT3G01430, AT3G01472, AT3G01490, AT3G01860, AT3G01880, AT3G01961, AT3G02120, AT3G02160, AT3G02220, AT3G02250, AT3G02280, AT3G02290, AT3G02450, AT3G02460, AT3G02510
